Dmel\CG4282 (uncharacterized protein)
Drosophila melanogaster, TFLink, small- and large-scale evidence

Targets (33):
- CG11151 (uncharacterized protein)
- CG12643 (uncharacterized protein)
- CG30051-RC
- CG4586 (uncharacterized protein)
- CG5916 (uncharacterized protein)
- CG8353 (uncharacterized protein)
- CG8360 (uncharacterized protein)
- CG8372 (uncharacterized protein)
- dlp (dally-like)
- DUBAI (Deubiquitinating apoptotic inhibitor)
- eIF2Bbeta (eukaryotic translation initiation factor 2B subunit beta)
- Gmd (GDP-mannose 4,6-dehydratase)
- HmgZ (HMG protein Z)
- Lon (Lon protease)
- Mic26-27 (MICOS subunit 26/27)
- mRpL23 (mitochondrial ribosomal protein L23)
- Nup37 (Nucleoporin 37kD)
- ph-p (polyhomeotic proximal)
- PIG-F (Phosphatidylinositol glycan anchor biosynthesis class F)
- px (plexus)
- px-RC
- RapGAP1 (Rap GTPase activating protein 1)
- RecQ5 (RecQ5 helicase)
- RecQ5-RB
- RpS27 (Ribosomal protein S27)
- Sans (Scaffold protein containing ankyrin repeats and SAM domain)
- SCCRO3 (Squamous cell carcinoma-related oncogene 3)
- Setd3 (SET domain containing 3)
- Shc (SHC-adaptor protein)
- so (sine oculis)
- sp3 (spermathreecae)
- Tmem18 (Transmembrane protein 18)
- Ugalt (UDP-galactose transporter)
